Organism: Homo sapiens
Source: Rat Genome Database disease ontology annotations
Evidence codes: EXP inferred from experiment; IAGP association of genotype and phenotype

Genes annotated directly (2):
- CALR (calreticulin): IAGP PMID:27013444
- MPO: EXP from CTD; IAGP from ClinVar; IAGP from OMIM; 2 more

Disease: Myeloperoxidase Deficiency
Identifier: DOID:9002575
Synonyms: MPOD; MPO deficiency
Parent terms: is a inherited metabolic disorder
